# microtubule severing ATPase activity

Organism: Candida albicans SC5314
Source: Gene Ontology annotations
Aspect: molecular function
Evidence codes: IBA biological aspect of ancestor

Catalysis of the reaction: ATP + H2O = ADP + phosphate. Catalysis of the severing of a microtubule at a specific spot along its length, coupled to the hydrolysis of ATP.

Genes annotated directly (1):
- YTA6 (putative AAA family ATPase): enables, IBA

Identifier: GO:0008568
Synonyms: ATP phosphohydrolase (tubulin-dimerizing); microtubule-severing ATPase activity
Parent terms: is a polypeptide conformation or assembly isomerase activity; is a catalytic activity, acting on a protein; is a ATP-dependent activity; is a microtubule destabilizing activity
